Set: non-motile cilium assembly (GO:1905515)
Species: Drosophila melanogaster
Database: FlyEnrichr library GO Biological Process 2018
Set type: genes annotated to a Gene Ontology biological process

Genes (19):
asl, BBS8, Cby, Cep290, CG11760, dila, Kap3, Klp10A, Klp64D, Mks1, nompB, Oseg1, Oseg2, Oseg4, Oseg5, Oseg6, rempA, TMEM216, unc
